Relations of Homo sapiens ACSBG1 in MSigDB transcription factor motif sets, through Pathway Commons

ACSBG1 has its expression controlled by IRF7; POU2F1; SF1; SPI1.